PPT1 (Homo sapiens): relations recorded in curated interaction databases

PPT1 interacts with ACLY (BioGRID) [PMID 26217791]; ACRV1 (IntAct) [PMID 32814053]; ACTA2 (BioGRID) [PMID 26217791]; ACTB (BioGRID) [PMID 26217791]; ACTN1 (BioGRID) [PMID 26217791]; ACTR1A (BioGRID) [PMID 26217791]; AGO2 (BioGRID) [PMID 26217791]; AHNAK (BioGRID) [PMID 26217791]; ANXA2 (BioGRID) [PMID 26217791]; APAF1 (BioGRID) [PMID 33961781]; ARID3B (BioGRID) [PMID 26217791]; ARMC8 (BioGRID) [PMID 29911972]; ASB3 (IntAct) [PMID 32814053]; ATF1 (BioGRID) [PMID 26217791]; ATL1 (IntAct) [PMID 32814053]; ATP1A1 (BioGRID) [PMID 25865307, 26217791]; ATP2A2 (BioGRID) [PMID 26217791]; ATP5F1A (BioGRID) [PMID 25865307, 26217791]; ATP5F1B (BioGRID) [PMID 25865307, 26217791]; ATP5PO (BioGRID) [PMID 25865307, 26217791]; BAG6 (BioGRID) [PMID 26217791]; BAP1 (BioGRID) [PMID 35446349]; BCKDHB (BioGRID) [PMID 26217791]; BSG (BioGRID) [PMID 34709727]; CAND1 (BioGRID) [PMID 26217791].
PPT1 interacts with CANX (BioGRID) [PMID 25865307, 26217791, 35271311]; CAPZB (BioGRID) [PMID 26217791]; CARM1 (BioGRID) [PMID 26217791]; CCAR2 (BioGRID) [PMID 26217791]; CCNF (BioGRID) [PMID 36114006]; CCT2 (BioGRID) [PMID 26217791]; CCT3 (BioGRID) [PMID 26217791]; CCT4 (BioGRID) [PMID 26217791]; CCT5 (BioGRID) [PMID 26217791]; CCT6A (BioGRID) [PMID 26217791]; CCT7 (BioGRID) [PMID 26217791]; CCT8 (BioGRID) [PMID 26217791]; CHGB (BioGRID) [PMID 26217791]; CHP1 (BioGRID) [PMID 26217791]; CIT (BioGRID) [PMID 31586073]; CLGN (BioGRID) [PMID 26217791]; CLN6 (BioGRID) [PMID 35921411]; CLTC (BioGRID) [PMID 26217791]; CPT1A (BioGRID) [PMID 26217791]; CRIP2 (BioGRID) [PMID 25865307, 26217791]; CRMP1 (BioGRID) [PMID 25865307, 26217791]; CTNND1 (BioGRID) [PMID 26217791]; CTSD (BioGRID) [PMID 25865307, 26217791]; DBH (BioGRID) [PMID 25865307, 26217791]; DBN1 (BioGRID) [PMID 26217791].
PPT1 interacts with DBT (BioGRID) [PMID 25865307, 26217791]; DDB1 (BioGRID) [PMID 26217791]; DDOST (BioGRID) [PMID 26217791]; DDX1 (BioGRID) [PMID 26217791]; DDX3X (BioGRID) [PMID 26217791]; DHX9 (BioGRID) [PMID 26217791]; DLAT (BioGRID) [PMID 25865307, 26217791]; DNAJA1 (BioGRID) [PMID 26217791]; DNAJB1 (BioGRID) [PMID 26217791]; DNAJB11 (BioGRID) [PMID 26217791]; DNAJC10 (BioGRID) [PMID 26217791]; DNM1L (BioGRID) [PMID 26217791]; DOCK7 (BioGRID) [PMID 26217791]; DYNC1H1 (BioGRID) [PMID 26217791]; DYNLL1 (BioGRID) [PMID 26217791]; EEF1A2 (BioGRID) [PMID 26217791]; EEF1G (BioGRID) [PMID 26217791]; EEF2 (BioGRID) [PMID 26217791]; EGLN3 (BioGRID) [PMID 26972000]; ELAVL4 (BioGRID) [PMID 26217791]; ENO1 (BioGRID) [PMID 26217791]; ENO2 (BioGRID) [PMID 26217791]; ERLEC1 (BioGRID) [PMID 33961781]; FASN (BioGRID) [PMID 26217791]; FBXO6 (BioGRID) [PMID 22268729].
PPT1 interacts with FTH1 (BioGRID) [PMID 26217791]; FUS (BioGRID) [PMID 26217791]; G3BP2 (BioGRID) [PMID 26217791]; GAPDH (BioGRID) [PMID 26217791]; GCN1 (BioGRID) [PMID 26217791]; GDI2 (BioGRID) [PMID 26217791]; GIT1 (BioGRID) [PMID 26217791]; GNAQ (IntAct/BioGRID) [PMID 21988832]; GSTP1 (BioGRID) [PMID 26217791]; GTF2I (BioGRID) [PMID 26217791]; HK1 (BioGRID) [PMID 26217791]; HNRNPA1 (BioGRID) [PMID 26217791]; HNRNPA1L2 (BioGRID) [PMID 26217791]; HNRNPA2B1 (BioGRID) [PMID 26217791]; HNRNPAB (BioGRID) [PMID 26217791]; HNRNPF (BioGRID) [PMID 26217791]; HNRNPH1 (BioGRID) [PMID 26217791]; HNRNPH2 (BioGRID) [PMID 26217791]; HNRNPH3 (BioGRID) [PMID 26217791]; HNRNPK (BioGRID) [PMID 26217791]; HNRNPM (BioGRID) [PMID 26217791]; HNRNPU (BioGRID) [PMID 26217791]; HOXA3 (BioGRID) [PMID 26217791]; HSCB (IntAct/BioGRID) [PMID 28380382]; HSP90AA1 (BioGRID) [PMID 26217791].
PPT1 interacts with HSP90AB1 (BioGRID) [PMID 26217791]; HSP90AB4P (BioGRID) [PMID 26217791]; HSP90B1 (BioGRID) [PMID 26217791]; HSPA1A (BioGRID) [PMID 26217791]; HSPA1B (BioGRID) [PMID 26217791]; HSPA2 (BioGRID) [PMID 26217791]; HSPA5 (BioGRID) [PMID 26217791]; HSPA7 (BioGRID) [PMID 26217791]; HSPA8 (BioGRID) [PMID 26217791]; HSPB1 (BioGRID) [PMID 26217791]; HSPD1 (BioGRID) [PMID 26217791]; HSPH1 (BioGRID) [PMID 26217791]; HUWE1 (BioGRID) [PMID 26217791]; IARS1 (BioGRID) [PMID 26217791]; ISYNA1 (BioGRID) [PMID 26217791]; KIF5C (BioGRID) [PMID 26217791]; KLC2 (BioGRID) [PMID 26217791]; KPNB1 (BioGRID) [PMID 26217791]; KRT17 (BioGRID) [PMID 26217791]; KRT71 (BioGRID) [PMID 26217791]; LANCL1 (BioGRID) [PMID 26217791]; LCOR (IntAct) [PMID 35914814]; LDHA (BioGRID) [PMID 26217791, 26344197]; LDHB (BioGRID) [PMID 26344197]; LGALS3BP (BioGRID) [PMID 26217791].
PPT1 interacts with LRPPRC (BioGRID) [PMID 26217791]; MAP1B (BioGRID) [PMID 25865307, 26217791]; MAPK6 (IntAct/BioGRID) [PMID 26972000]; MDH2 (BioGRID) [PMID 26217791]; MICB (BioGRID) [PMID 33961781]; MKRN2 (BioGRID) [PMID 32460013]; MTCH2 (BioGRID) [PMID 27684187]; MYC (IntAct/BioGRID) [PMID 17314511]; MYL6 (BioGRID) [PMID 26217791]; NAP1L1 (BioGRID) [PMID 26217791]; NDUFS2 (BioGRID) [PMID 26217791]; NDUFS3 (BioGRID) [PMID 26217791]; NHERF2 (BioGRID) [PMID 22939629]; NIPBL (BioGRID) [PMID 22939629]; NIT2 (BioGRID) [PMID 22939629]; NME1 (BioGRID) [PMID 26217791]; NME2 (BioGRID) [PMID 26217791]; NR3C1 (BioGRID) [PMID 31182584]; OGDH (BioGRID) [PMID 26217791]; P4HB (BioGRID) [PMID 26217791]; PABPC1 (BioGRID) [PMID 26217791]; PABPC4 (BioGRID) [PMID 26217791, 26344197]; PACS1 (BioGRID) [PMID 26217791]; PARP1 (BioGRID) [PMID 26217791]; PCBP1 (BioGRID) [PMID 26217791].
PPT1 interacts with PCBP2 (BioGRID) [PMID 26217791]; PCMT1 (BioGRID) [PMID 26217791]; PDHA1 (BioGRID) [PMID 25865307, 26217791]; PDHB (BioGRID) [PMID 25865307, 26217791]; PDIA3 (BioGRID) [PMID 26217791]; PGK1 (BioGRID) [PMID 26217791]; PHB1 (BioGRID) [PMID 26217791]; PIAS1 (IntAct) [PMID 32814053]; PLBD2 (BioGRID) [PMID 26217791]; PLD3 (BioGRID) [PMID 35007762]; PLEC (BioGRID) [PMID 26217791]; PLEKHG7 (IntAct) [PMID 32814053]; PPIA (BioGRID) [PMID 26217791]; PPP1CA (BioGRID) [PMID 26217791]; PPP2R1A (BioGRID) [PMID 26217791]; PPP3CC (BioGRID) [PMID 26217791]; PRDX1 (BioGRID) [PMID 25865307]; PRDX2 (BioGRID) [PMID 25865307, 26217791]; PRDX4 (BioGRID) [PMID 26217791]; PRDX5 (BioGRID) [PMID 25865307, 26217791]; PRKCE (BioGRID) [PMID 26217791]; PRKCQ (BioGRID) [PMID 26217791]; PRKDC (BioGRID) [PMID 26217791]; PRRC2C (BioGRID) [PMID 26217791]; PSMA6 (BioGRID) [PMID 26217791].
PPT1 interacts with PVR (BioGRID) [PMID 26217791]; QARS1 (BioGRID) [PMID 26217791]; RAB1A (BioGRID) [PMID 26217791]; RBBP4 (BioGRID) [PMID 26217791]; RBM14 (BioGRID) [PMID 33961781]; RBP1 (BioGRID) [PMID 26217791]; RIF1 (BioGRID) [PMID 22939629]; RPA2 (BioGRID) [PMID 26217791]; RPL10A (BioGRID) [PMID 26217791]; RPL12 (BioGRID) [PMID 26217791]; RPL22 (BioGRID) [PMID 26217791]; RPL23A (BioGRID) [PMID 26217791]; RPL6 (BioGRID) [PMID 26217791]; RPL7 (BioGRID) [PMID 26217791]; RPL7A (BioGRID) [PMID 26217791]; RPL9 (BioGRID) [PMID 26217791]; RPL9P7 (BioGRID) [PMID 26217791]; RPL9P8 (BioGRID) [PMID 26217791]; RPLP0 (BioGRID) [PMID 26217791]; RPLP0P6 (BioGRID) [PMID 26217791]; RPLP2 (BioGRID) [PMID 26217791]; RPN1 (BioGRID) [PMID 26217791]; RPS12 (BioGRID) [PMID 26217791]; RPS13 (BioGRID) [PMID 26217791]; RPS19 (BioGRID) [PMID 26217791].
PPT1 interacts with RPS2 (BioGRID) [PMID 26217791]; RPS20 (BioGRID) [PMID 26217791]; RPS3 (BioGRID) [PMID 26217791]; RTCB (BioGRID) [PMID 26217791]; RTL1 (BioGRID) [PMID 26217791]; RTRAF (BioGRID) [PMID 26217791]; RUVBL1 (BioGRID) [PMID 26217791]; SARM1 (BioGRID) [PMID 26217791]; SCG2 (BioGRID) [PMID 26217791]; SEPTIN6 (BioGRID) [PMID 26217791]; SEPTIN7 (BioGRID) [PMID 26217791]; SGSH (BioGRID) [PMID 22939629]; SLC25A1 (BioGRID) [PMID 25865307, 26217791]; SLC25A13 (BioGRID) [PMID 25865307, 26217791]; SLC25A4 (BioGRID) [PMID 26217791]; SLC25A5 (BioGRID) [PMID 26217791]; SLC25A6 (BioGRID) [PMID 26217791]; SNRPD3 (BioGRID) [PMID 26217791]; SOX2 (BioGRID) [PMID 34732716]; SPAG8 (IntAct) [PMID 32814053]; SPRTN (BioGRID) [PMID 33567341]; SPTAN1 (BioGRID) [PMID 26217791]; SPTBN1 (BioGRID) [PMID 26217791]; SSB (BioGRID) [PMID 26217791]; STIL (BioGRID) [PMID 26217791].
PPT1 interacts with STIP1 (BioGRID) [PMID 26217791]; STRAP (BioGRID) [PMID 26217791]; SVBP (IntAct) [PMID 30918483]; TAF1 (BIND) [PMID 12808131]; TANK (IntAct/BioGRID) [PMID 30561431]; TCOF1 (BioGRID) [PMID 22939629]; TCP1 (BioGRID) [PMID 26217791]; TFG (BioGRID) [PMID 26217791]; TGOLN2 (BioGRID) [PMID 35696571]; TIMM13 (BioGRID) [PMID 26217791]; TMEM192 (BioGRID) [PMID 33545068]; TMEM9 (BioGRID) [PMID 22939629]; TPI1 (BioGRID) [PMID 26217791]; TRIM28 (BioGRID) [PMID 26217791]; TRIM67 (BioGRID) [PMID 36215168]; TUBB2A (BioGRID) [PMID 26217791]; TUBB3 (BioGRID) [PMID 26217791]; UBAP2L (BioGRID) [PMID 26217791]; UBE2N (BioGRID) [PMID 26217791]; UGGT1 (BioGRID) [PMID 26217791]; VAPB (BioGRID) [PMID 25865307, 26217791]; VCAM1 (IntAct) [PMID 22623428]; VCP (BioGRID) [PMID 25865307, 26217791]; VDAC1 (BioGRID) [PMID 26217791]; VDAC2 (BioGRID) [PMID 25865307, 26217791].
PPT1 interacts with VGF (BioGRID) [PMID 25865307, 26217791]; VIM (BioGRID) [PMID 26217791]; WNT5A (BioGRID) [PMID 33961781]; XRCC1 (BioGRID) [PMID 22939629]; YWHAB (BioGRID) [PMID 26217791]; YWHAE (BioGRID) [PMID 26217791]; YWHAG (BioGRID) [PMID 26217791]; YWHAQ (BioGRID) [PMID 26217791]; YWHAZ (BioGRID) [PMID 26217791]; ZFYVE26 (BioGRID) [PMID 26217791]; ZNF829 (IntAct) [PMID 32814053]; ZRANB1 (BioGRID) [PMID 35944360].